# L-Leucinethiol, oxidized dihydrochloride

Organism: Homo sapiens
Source: Probes & Drugs

Targets (12):
- CHRM1 (cholinergic receptor muscarinic 1): biochemical pActivity 6.9
- CYP2D6 (cytochrome P450 family 2 subfamily D member 6 (gene/pseudogene)): biochemical pActivity 5.9
- CYP3A4 (cytochrome P450 family 3 subfamily A member 4): biochemical pActivity 4.8
- GMNN (geminin DNA replication inhibitor): biochemical pActivity 4.65
- LMNA (lamin A/C): biochemical pActivity 4.75
- MAPT (microtubule associated protein tau): biochemical pActivity 5.3
- NFKB1 (nuclear factor kappa B subunit 1): biochemical pActivity 5.05
- NFO: biochemical pActivity 4.6
- PMP22 (peripheral myelin protein 22): biochemical pActivity 4.27
- SMN1 (survival of motor neuron 1, telomeric): biochemical pActivity 4.6
- THPO (thrombopoietin): biochemical pActivity 4.9
- TSHR (thyroid stimulating hormone receptor): biochemical pActivity 4.6
